Organism: Homo sapiens
Source: miEAA, miRTarBase mature

microRNAs (20):
hsa-miR-1206, hsa-miR-15b-3p, hsa-miR-193a-3p, hsa-miR-193b-3p, hsa-miR-2115-3p, hsa-miR-3190-5p, hsa-miR-383-5p, hsa-miR-3926, hsa-miR-433-3p, hsa-miR-4463, hsa-miR-505-5p, hsa-miR-539-5p, hsa-miR-548s, hsa-miR-551b-5p, hsa-miR-580-3p, hsa-miR-6716-5p, hsa-miR-7-5p, hsa-miR-7154-5p, hsa-miR-759, hsa-miR-93-5p

microRNA set: C5orf22
